Organism: Homo sapiens
Source: Enrichr library ARCHS4 IDG Coexp
Set type: genes whose expression correlates most with the named gene across public RNA-seq samples
Resource: http://amp.pharm.mssm.edu/archs4

Genes (299):
PBXIP1 RARA LIMD2 EFHD2 FRAT2 RHOG MNDA CSF2RB CTDSP1 CORO7 CD3E AKNA CCDC88B ARHGAP30 SIGLEC14 TLR8 GCA SH2D3C KLF2 NCF1C FGR VSIR SPI1 ADGRE3 AC018755.18
MBOAT7 P2RY8 SELL GPBAR1 SIGLEC10 RIPOR2 TAGAP HCLS1 DENND3 NCF2 CDC42SE1 C11orf21 CYBC1 DOK2 LFNG CEACAM4 SMAP2 CYTH4 LST1 TRAPPC14 GIMAP1-GIMAP5 SYTL1 PTAFR GPSM3 CORO1A
GLT1D1 TMC6 ANKRD13D IFITM2 TEPSIN FMNL1 FFAR2 CSF3R SLC45A4 WAS FLI1 GMIP CSK P2RY13 GSDMD ADGRG3 GRK6 MEFV BTN3A1 RGS19 STAT6 DOK3 ZDHHC18 SIRPB2 TNFRSF1B
SIPA1 CXCR1 PACS1 DYSF PILRA HLA-E SHKBP1 NADK NLRP6 ZNF467 LILRA6 CD247 FCGR3A LILRA1 ITM2B ARHGEF1 SAP25 SLC11A1 VASP OXER1 TYK2 JAK3 HK3 NFAM1 MAP3K11
YPEL3 NLRC5 LLNLF-173C4.2 LRCH4 PREX1 RASGRP2 GNAI2 IMPDH1 NCF1B FUT7 ATP2A3 HLA-C ARHGAP45 VNN2 TAP1 TNFRSF14 ARHGAP4 MMP25 RIN3 CHST15 CD7 DPEP2 CNPY3 CD53 LITAF
LCP1 UNC13D SBNO2 ATG16L2 HCK CD300LB B3GNT8 TGFB1 RASSF2 FLOT2 RAC2 C5AR1 OR52K3P CYBA IL17RA STK10 RIPK3 LILRB3 RASGRP4 DEF6 DENND1C CTB-133G6.1 NCF1 SIGLEC9 NBEAL2
ARHGAP27 ACAP1 CFP LYN CTSS ARAP1 FAM157A CCR3 ADCY7 NLRP12 PIK3CD TNFRSF10C STAT5B LILRA5 NOD2 LAPTM5 AP5B1 C19orf38 AQP9 FPR2 NLRP1 FRAT1 ARHGAP9 APOBEC3A ALOX5
ADAM8 VAV1 CD37 WIPF1 TMEM71 SLC12A9 ITGAL HRH2 RGS14 CXCR2 TRANK1 TXNIP NCF4 FAM53B SIRPB1 SNX20 ARHGAP25 SASH3 HCG27 S100A9 OSCAR R3HDM4 PSD4 MYO1G RPS6KA1
RP11-206L10.2 STXBP2 TBC1D10C TFEB MYO1F PROK2 SIGLEC5 CTD-2207O23.3 FAM78A ZYX ADGRE5 CD300A FES IL6R PSTPIP1 PHOSPHO1 PARVG TSC22D4 ABTB1 RAB43 DBNL ITGB2 LSP1 COTL1 LRP10
PTPRCAP MX2 SELPLG CPPED1 MSRB1 RNASET2 RCSD1 RP11-34P13.15 GIMAP8 LILRA2 C10orf105 GRK2 PRKCD SUN2 CYTH1 RNF149 XPO6 TMC8 SH3BP1 CCND3 PLCB2 CCM2 JAML SECTM1 MAP3K3
NLRC4 FPR1 RNF166 HLA-B RP4-669L17.8 PTPN6 IRF1 PRKD2 PADI4 CEACAM3 FCN1 PPP1R18 ABCA7 SLC46A2 GZMM DHX34 INPP5D LRRC25 SH3BP2 NOP53 ICAM3 APBB1IP ARRB2 IL16 ZNF276
SEMA4D STK40 GIMAP1 THEMIS2 CNN2 RNPEPL1 PTK2B MOB3A FKBP8 HLA-A FCGR3B MYD88 RASSF5 DOCK8 RASAL3 ZBTB7B ZAP70 EVI2B TCIRG1 ITGAX BCL6 PPM1M PRMT2IP PARP10

Gene list: S1PR4 IDG GPCR ARCHS4 coexpression
